# osteonecrosis

Organism: Homo sapiens
Source: Harmonizome dataset GAD Gene-Disease Associations
Set type: disease
Association: gene-disease associations curated from genetic association studies
Measurement: genetic association by data aggregation from genome-wide association and other genetic association studies

Death of a bone or part of a bone, either atraumatic or posttraumatic. (Experimental Factor Ontology, EFO_0004259)

Genes (9):
ADH1B, ALDH2, ANXA2, CAT, CYP2C8, MTHFR, SERPINE1, TYMS, VDR
